Organism: Xenopus laevis
Source: Alliance of Genome Resources disease annotations
Evidence codes: IEA electronic annotation

Associated genes (2):
- npr2.L (natriuretic peptide receptor 2 L homeolog): implicated via orthology, IEA based on NPR2 (Hsa)
- npr2.S (natriuretic peptide receptor 2 S homeolog): implicated via orthology, IEA based on NPR2 (Hsa)

Disease: acromesomelic dysplasia, Maroteaux type
An acromesomelic dysplasia that has material basis in homozygous or compound heterozygous mutation in the NPR2 gene, which encodes natriuretic peptide receptor B, on chromosome 9p13.
Identifier: DOID:0080050
Synonyms: acromesomelic dwarfism Maroteux type; acromesomelic dysplasia 1; acromesomelic dysplasia 1, Maroteaux type; AMD1; AMDM; St. Helena dysplasia
Parent terms: is a autosomal recessive disease; is a spinal disease; is a acromesomelic dysplasia
